Organism: Homo sapiens
Source: Harmonizome dataset DGIdb Drug Targets 2026
Set type: drug
Association: protein-drug associations by data aggregation and curation
Measurement: association by data aggregation

Genes (25):
- UGT2B15 (UDP glucuronosyltransferase family 2 member B15)
- GPR68 (G protein-coupled receptor 68)
- UGT2B7 (UDP glucuronosyltransferase family 2 member B7)
- TSPO (translocator protein)
- GABRR3 (gamma-aminobutyric acid type A receptor subunit rho3)
- GABRR2 (gamma-aminobutyric acid type A receptor subunit rho2)
- APOE (apolipoprotein E)
- GABRR1 (gamma-aminobutyric acid type A receptor subunit rho1)
- GABRQ (gamma-aminobutyric acid type A receptor subunit theta)
- GABRG1 (gamma-aminobutyric acid type A receptor subunit gamma1)
- GABRE (gamma-aminobutyric acid type A receptor subunit epsilon)
- GABRD (gamma-aminobutyric acid type A receptor subunit delta)
- GABRB3 (gamma-aminobutyric acid type A receptor subunit beta3)
- GABRB1 (gamma-aminobutyric acid type A receptor subunit beta1)
- GABRG2 (gamma-aminobutyric acid type A receptor subunit gamma2)
- GABRP (gamma-aminobutyric acid type A receptor subunit pi)
- GABRB2 (gamma-aminobutyric acid type A receptor subunit beta2)
- GABRG3 (gamma-aminobutyric acid type A receptor subunit gamma3)
- GABRA4 (gamma-aminobutyric acid type A receptor subunit alpha4)
- GABRA6 (gamma-aminobutyric acid type A receptor subunit alpha6)
- GABRA3 (gamma-aminobutyric acid type A receptor subunit alpha3)
- SLCO1B1 (solute carrier organic anion transporter family member 1B1)
- GABRA2 (gamma-aminobutyric acid type A receptor subunit alpha2)
- GABRA5 (gamma-aminobutyric acid type A receptor subunit alpha5)
- GABRA1 (gamma-aminobutyric acid type A receptor subunit alpha1)

Gene set: LORAZEPAM
Link: https://dgidb.org/results?searchType=drug&searchTerms=LORAZEPAM
